GO term: regulation of pyruvate decarboxylation to acetyl-CoA
Species: Canis lupus familiaris
Database: Gene Ontology annotations
Description: Any process that modulates the frequency, rate or extent of the chemical reactions and pathways resulting in the formation of acetyl-CoA from pyruvate. In most organisms, this pathway links glycolysis to the TCA cycle, by a series of three reactions carried out by a multisubunit complex called the 'pyruvate dehydrogenase complex', even though pyruvate dehydrogenase activity describes only one of those reactions.
Identifier: GO:0010510
Synonyms: regulation of acetyl-CoA biosynthetic process from pyruvate
Parent terms: is a regulation of acyl-CoA biosynthetic process
Regulates: regulates pyruvate decarboxylation to acetyl-CoA
Child terms with annotated genes: negative regulation of pyruvate decarboxylation to acetyl-CoA (2)
Aspect: biological process
Evidence codes: IBA biological aspect of ancestor; IEA electronic annotation

Genes annotated directly: involved in, IBA; IEA (4):
- PDK4 (pyruvate dehydrogenase kinase 4)
- PDK3 (pyruvate dehydrogenase kinase 3)
- PDK1 (pyruvate dehydrogenase kinase 1)
- PDK2 (pyruvate dehydrogenase kinase 2)

Further genes annotated to more specific terms (2):
- PGK1 (phosphoglycerate kinase 1)
- SIRT4 (sirtuin 4)
